Relations of Homo sapiens SNORA63 in curated interaction databases, through Pathway Commons

SNORA63 interacts with MOV10 (BioGRID) [PMID 22658674]; RNA28S5 (IntAct) [PMID 27184079]; SHMT2 (BioGRID) [PMID 22658674]; TNIP2 (BioGRID) [PMID 27609421].